# neoplasm

Organism: Homo sapiens
Source: Harmonizome dataset GeneRIF Biological Term Annotations
Set type: biological term
Association: gene-biological term associations from literature-supported statements describing functions of genes
Measurement: association by literature curation

A benign or malignant tissue growth resulting from uncontrolled cell proliferation. Benign neoplastic cells resemble normal cells without exhibiting significant cytologic atypia, while malignant cells exhibit overt signs such as dysplastic features, atypical mitotic figures, necrosis, nuclear pleomorphism, and anaplasia. Representative examples of benign neoplasms include papillomas, cystadenomas, and lipomas; malignant neoplasms include carcinomas, sarcomas, lymphomas, and leukemias. (Experimental Factor Ontology, EFO_0000616)

Genes (224):
ABCB1, ABCG2, ABL1, ADAM12, ADAM15, AFP, AKT1, ALK, ANGPT2, ANXA2, ASCL1, ATM, AURKA, AURKB, BAP1, BCL2, BCR, BIRC5, BRAF, BRCA1, BRCA2, BSG, CALR, CCDC28A, CCL18,
CCN1, CCND1, CD24, CD4, CD5, CD82, CD99, CDC73, CDCP1, CDH1, CDH17, CDK2, CDKN1A, CDKN1B, CDKN2A, CDX2, CEACAM5, CEP85L, CHD1, CHEK2, CHGA, CHI3L1, CKMT1A, CLDN1, CNR1,
CNR2, CRP, CXCL13, CXCL8, CYP1A1, DDIT3, DLC1, DMKN, ECM1, EGFR, EML4, ENG, ERBB2, ESR1, ETS1, EZH2, F3, FASN, FBLN1, FGF2, FGFR1, FGFR2, FHIT, FIP1L1, FOS,
FOXE1, FOXN3, FOXP1, FOXP3, GATA3, GLI1, GLUL, GNAS, GPC3, GRP, GSTM1, GSTP1, GSTT1, HGF, HLA-C, HLA-DPB1, HP, HRAS, ID4, IGF1, IGF2BP3, IL1B, IL3RA, IL6, JAK2,
JAKMIP2, KANK1, KAT2B, KIF14, KLK10, KRT15, KRT19, LAMP1, LEPQTL1, LEPR, LGALS3, LGI1, LMX1A, LOC645468, LRP5, LYVE1, MAFG, MAP2, MAPK1, MAPK3, MCAM, MDM2, MEFV, MET, MGAT5B,
MIR139, MIR196A1, MIR196A2, MIR223, MIR26A1, MIR26B, MKI67, MMP1, MMP7, MMP9, MPL, MPO, MSX2, MTHFR, MUC1, MUC2, MUC4, MUC5AC, MUC6, MYC, NAPSA, NBN, NCAM1, NDRG1, NDRG2,
NFE2, NFKB1, NKX2-1, NOS2, NOTCH1, NOX1, NPM1, NPY, NR1H3, NTRK2, NTS, NTSR1, NUDC, NUP98, OCLN, PACRG, PAK1, PAX3, PCLAF, PCNA, PDCD1, PDCD4, PDCD5, PDGFD, PDGFRA,
PDGFRB, PECAM1, PGR, PIK3CA, PKM, PNLIP, PODXL, POU3F2, PPARG, PRKCI, PRKCZ, PRKN, PRUNE1, PTGS2, QSOX1, RASSF1, RELA, RET, RRM2B, S100A1, SAA1, SEMA3A, SEMA3C, SEMA3F, SERPINF1,
SHH, SOCS3, SOD2, SOX10, SOX9, SP1, SPINT1, SPINT2, SPP1, SSTR2, STAT3, TAX1BP1, TET2, TIMP1, TJP1, TNC, TOP2A, TP53, TP63, TSC2, TYRO3, VEGFA, VIM, XRCC3
